Compounds and their targets, Probes & Drugs
Organism: Homo sapiens

PD120659: KDM4E (biochemical pActivity 4.5)
PD228504: KDM4E (biochemical pActivity 4.5)
PD226167: KDM4E (biochemical pActivity 4.5); ALDH1A1 (biochemical pActivity 4.4)
PD228228: KDM4E (biochemical pActivity 4.5); ALDH1A1 (biochemical pActivity 4.45)
γ-Fagarine: KDM4E (biochemical pActivity 4.5); ALDH1A1 (biochemical pActivity 4.45); HPGD (biochemical pActivity 4.55)
WAY-278761: KDM4E (biochemical pActivity 4.5); ALDH1A1 (biochemical pActivity 4.45); SMN1 (biochemical pActivity 5.2)
WAY-298724: KDM4E (biochemical pActivity 4.5); ALDH1A1 (biochemical pActivity 4.55)
LDHA-IN-8: KDM4E (biochemical pActivity 4.5); ALDH1A1 (biochemical pActivity 4.6); HPGD (biochemical pActivity 4.65)
PD233351: KDM4E (biochemical pActivity 4.5); ALDH1A1 (biochemical pActivity 4.65)
PD120621: KDM4E (biochemical pActivity 4.5); ALDH1A1 (biochemical pActivity 4.7); UBE2N (biochemical pActivity 5.25)
WAY-298107: KDM4E (biochemical pActivity 4.5); FFP (biochemical pActivity 4.15); MAPT (biochemical pActivity 4.65)
CINCHOPHEN: KDM4E (biochemical pActivity 4.5); LMNA (biochemical pActivity 5.1)
PD230714: KDM4E (biochemical pActivity 4.5); LMNA (biochemical pActivity 8.3); TGR (biochemical pActivity 4.3)
WAY-384684: KDM4E (biochemical pActivity 4.5); NPC1 (biochemical pActivity 5.45); RAB9A (biochemical pActivity 5.5)
PD120655: KDM4E (biochemical pActivity 4.5); NPSR1 (biochemical pActivity 4.6); ALDH1A1 (biochemical pActivity 4.65)
WAY-626804: KDM4E (biochemical pActivity 4.5); NPSR1 (biochemical pActivity 4.9); FTL (biochemical pActivity 4.5)
TODDALOLACTONE: KDM4E (biochemical pActivity 4.5); NS1 (biochemical pActivity 5.9)
PD226843: KDM4E (biochemical pActivity 4.5); RXFP1 (biochemical pActivity 4.45)
CID 5951923: KDM4E (biochemical pActivity 4.5); TGR (biochemical pActivity 4.55); KLF5 (cellular pActivity 6.43)
PD127982: KDM4E (biochemical pActivity 4.55)
CYCLOASPEPTIDE A: KDM4E (biochemical pActivity 4.55)
PD144865: KDM4E (biochemical pActivity 4.55)
NPD8733: KDM4E (biochemical pActivity 4.55)
MEQUINDOX: KDM4E (biochemical pActivity 4.55)
PD229872: KDM4E (biochemical pActivity 4.55)
PD231797: KDM4E (biochemical pActivity 4.55)
PD233224: KDM4E (biochemical pActivity 4.55)
S-allyl-L-cysteine: KDM4E (biochemical pActivity 4.55); ALDH1A1 (biochemical pActivity 4.4)
WAY-645192: KDM4E (biochemical pActivity 4.55); ALDH1A1 (biochemical pActivity 4.4)
Anticonvulsant agent 3: KDM4E (biochemical pActivity 4.55); ALDH1A1 (biochemical pActivity 4.4)
WAY-645791: KDM4E (biochemical pActivity 4.55); ALDH1A1 (biochemical pActivity 4.4); RORC (biochemical pActivity 4.95)
PD233025: KDM4E (biochemical pActivity 4.55); ALDH1A1 (biochemical pActivity 4.42); FTL (biochemical pActivity 4.45)
WAY-351873: KDM4E (biochemical pActivity 4.55); ALDH1A1 (biochemical pActivity 4.45)
ROS kinases-IN-2: KDM4E (biochemical pActivity 4.55); ALDH1A1 (biochemical pActivity 4.45)
WAY-300682: KDM4E (biochemical pActivity 4.55); ALDH1A1 (biochemical pActivity 4.45); HPGD (biochemical pActivity 4.6)
WAY-298289: KDM4E (biochemical pActivity 4.55); ALDH1A1 (biochemical pActivity 4.45); SLC14A1 (cellular pActivity 5.59)
WAY-326221: KDM4E (biochemical pActivity 4.55); ALDH1A1 (biochemical pActivity 4.5); HPGD (biochemical pActivity 4.5)
PD227677: KDM4E (biochemical pActivity 4.55); ALDH1A1 (biochemical pActivity 4.5); MCL1 (biochemical pActivity 6.7)
CL-418243: KDM4E (biochemical pActivity 4.55); ALDH1A1 (biochemical pActivity 4.55); HPGD (biochemical pActivity 4.55)
PD233130: KDM4E (biochemical pActivity 4.55); ALDH1A1 (biochemical pActivity 4.7); SMN1 (biochemical pActivity 6.8)
